# regulation of protein targeting (GO:1903533)

Organism: Mus musculus
Source: miEAA, GO Annotations indirect mature

microRNAs (12):
mmu-miR-15a-5p, mmu-miR-181a-5p, mmu-miR-199a-5p, mmu-miR-223-3p, mmu-miR-24-3p, mmu-miR-297a-5p, mmu-miR-335-3p, mmu-miR-340-5p, mmu-miR-362-5p, mmu-miR-425-5p, mmu-miR-758-3p, mmu-miR-9-5p
